TIGAR (Homo sapiens): relations recorded in MSigDB transcription factor motif sets

TIGAR has its expression controlled by CREB1; E2F1; E2F4; MYOD1; MYOG; NRF1; RB1; SP1; TCF3; TFDP1.